Organism: Xenopus tropicalis
Source: Gene Ontology annotations
Aspect: biological process
Evidence codes: IBA biological aspect of ancestor; IEA electronic annotation

Genes annotated directly (2):
- gdf6 (growth differentiation factor 6): involved in, IBA
- bmp7 (bone morphogenetic protein 7, gene 1): acts upstream of or within, IEA

Further genes annotated to more specific terms (3):
tcf21, kif26b, sall1

GO term: metanephros development
The process whose specific outcome is the progression of the metanephros over time, from its formation to the mature structure. In mammals, the metanephros is the excretory organ of the fetus, which develops into the mature kidney and is formed from the rear portion of the nephrogenic cord. The metanephros is an endocrine and metabolic organ that filters the blood and excretes the end products of body metabolism in the form of urine.
Identifier: GO:0001656
Parent terms: is a kidney development
Child terms with annotated genes: metanephros morphogenesis (2); metanephric mesenchyme development (1); metanephric nephron development (3)
